Organism: Homo sapiens
Source: GenCC gene-disease validity submissions

Genes (1):
- SYNGR1 (synaptogyrin 1): limited (autosomal dominant, Ambry Genetics)

Disease: bipolar disorder
Identifier: MONDO:0004985
